GO term: rRNA methylation
Species: Dictyostelium discoideum
Database: Gene Ontology annotations
Description: The posttranscriptional addition of methyl groups to specific residues in an rRNA molecule.
Identifier: GO:0031167
Parent terms: is a rRNA modification; is a RNA methylation
Child terms with annotated genes: rRNA base methylation (12)
Aspect: biological process
Evidence codes: IBA biological aspect of ancestor; IEA electronic annotation

Genes annotated directly (5):
- DDB_G0275919 (hypothetical protein): involved in, IEA
- DDB_G0277479 (hypothetical protein): involved in, IEA
- DDB_G0283949 (hypothetical protein): involved in, IEA
- DDB_G0286199 (hypothetical protein): involved in, IBA; IEA
- fsjC (rRNA methyltransferase): involved in, IEA; IBA

Genes annotated directly: involved in, IBA (4):
- DDB_G0279755 (OB fold-containing protein, nucleic acid binding)
- dimt1l (dimethyladenosine transferase)
- fbl (rRNA 2'-O-methyltransferase)
- fsjB (rRNA methyltransferase)

Further genes annotated to more specific terms (12):
DDB_G0273547, DDB_G0288255, DDB_G0291740, DDB_G0269722, nol1, emg1, DDB_G0267872, DDB_G0282549, DDB_G0284343, DDB_G0290553, DDB_G0269676, DDB_G0273417
